DrugBank Drug Targets
Organism: Homo sapiens
Source: Harmonizome
Sets of proteins targeted by drugs by manual literature curation

## L-2-Amino-4-(Guanidinooxy)Butyric Acid
Genes: NOS3

## S-{3-[(4-ANILINOQUINAZOLIN-6-YL)AMINO]-3-OXOPROPYL}-L-CYSTEINE
Genes: EGFR

## 1-Benzyloxycarbonylamino-2-Phenyl-Ethyl)-{2-[1-Carbamoyl-2-(1h-Indol-3-Yl)-Ethylcarbamoyl]-5-Phenyl-Pentyl}-Phosphinic Acid
Genes: MMP11

## PARA-(BENZOYL)-PHENYLALANINE
Genes: PTPN1, YARS1

## {4-[4-hydroxy-3-(1-methylethyl)benzyl]-3,5-dimethylphenoxy}acetic acid
Genes: THRB

## 5-{[1-(2,3-dichlorobenzyl)piperidin-4-yl]methoxy}quinazoline-2,4-diamine
Genes: DCPS

## [(1-{2[(4-Carbamimidoyl-Phenylamino)-Methyl]-1-Methyl-1h-Benzoimidazol-5-Yl}-Cyclopropyl)-Pyridin-2-Yl-Methyleneaminooxy]-Acetic Acid Ethyl Ester
Genes: PRSS1

## 3-[(1E,7E)-8-(2,6-dioxo-1,2,3,6-tetrahydropyrimidin-4-yl)-3,6-dioxa-2,7-diazaocta-1,7-dien-1-yl]benzoic acid
Genes: UNG

## Beta-L-Methyl-Fucose
Genes: MBL2

## 2-(4-fluorophenyl)-N-{[3-fluoro-4-(1H-pyrrolo[2,3-b]pyridin-4-yloxy)phenyl]carbamoyl}acetamide
Genes: MET

## trans-2-hydroxycinnamic acid
Genes: SLC22A8

## (R)-pyridin-4-yl[4-(2-pyrrolidin-1-ylethoxy)phenyl]methanol
Genes: LTA4H

## 4-({4-[(4-methoxypyridin-2-yl)amino]piperidin-1-yl}carbonyl)benzonitrile
Genes: NOS2

## (2S)-1-{[5-(3-METHYL-1H-INDAZOL-5-YL)PYRIDIN-3-YL]OXY}-3-PHENYLPROPAN-2-AMINE
Genes: PKIA, PRKACA

## 1-({2-[2-(4-CHLOROPHENYL)ETHYL]-1,3-DIOXOLAN-2-YL}METHYL)-1H-IMIDAZOLE
Genes: HMOX1

## [(1e)-4-Phenylbut-1-Enyl]Benzene
Genes: MAOB

## 7-(1-ETHYL-PROPYL)-7H-PYRROLO-[3,2-F]QUINAZOLINE-1,3-DIAMINE
Genes: DHFR2

## 5-{[1-(2-fluorobenzyl)piperidin-4-yl]methoxy}quinazoline-2,4-diamine
Genes: DCPS

## {(2S)-1-[N-(tert-butoxycarbonyl)glycyl]pyrrolidin-2-yl}methyl (3-chlorophenyl)acetate
Genes: F2

## N-[(2',4'-DIFLUORO-4-HYDROXY-5-IODOBIPHENYL-3-YL)CARBONYL]-BETA-ALANINE
Genes: TTR

## L-2-amino-3-butynoic acid
Genes: CTH

## N-[(2R,3S)-3-AMINO-2-HYDROXY-4-PHENYLBUTYL]-4-METHOXY-2,3,6-TRIMETHYLBENZENESULFONAMIDE
Genes: F2

## (2S,3R)-3-(6-amino-9H-purin-9-yl)nonan-2-ol
EHNA of absolute configuration 2S,3R. (Chemical Entities of Biological Interest Ontology, CHEBI_63059)
Genes: ADA

## 1-(2-Chlorophenyl)-3,5-Dimethyl-1h-Pyrazole-4-Carboxylic Acid Ethyl Ester
Genes: PDE4B

## 2-(3-((4,5,7-trifluorobenzo[d]thiazol-2-yl)methyl)-1H-pyrrolo[2,3-b]pyridin-1-yl)acetic acid
Genes: AKR1B1

## 1-{2-OXO-3-[(1R)-1-(1H-PYRROL-2-YL)ETHYL]-2H-INDOL-5-YL}UREA
Genes: PDPK1

## 3-({4-[(5-CHLORO-1,3-BENZODIOXOL-4-YL)AMINO]PYRIMIDIN-2-YL}AMINO)BENZAMIDE
Genes: EPHB4

## 4-{[(1R,2S)-1,2-dihydroxy-2-methyl-3-(4-nitrophenoxy)propyl]amino}-2-(trifluoromethyl)benzonitrile
Genes: AR

## Delta-Amino Valeric Acid
Genes: ALAD, GATM

## N-hydroxy-4-({4-[4-(trifluoromethyl)phenoxy]phenyl}sulfonyl)tetrahydro-2H-pyran-4-carboxamide
Genes: ADAMTS5

